Tmem130
Mus musculus, miEAA, miRTarBase mature

microRNAs (6):
- mmu-miR-204-5p
- mmu-miR-181a-5p
- mmu-miR-343
- mmu-miR-211-5p
- mmu-miR-362-5p
- mmu-miR-712-5p
